Organism: Mus musculus
Source: Alliance of Genome Resources curated wild-type expression (part 13 of 17)
Aspect: anatomical structure
Further genes annotated only to more specific terms: 3832

Genes expressed here, continued:
- Mok (MOK protein kinase): (TS28, northern)
- Cd86: (TS22, RNA in situ) PMID:15582152; (TS24, RNA in situ) PMID:15582152
- Ext1: (TS28, northern) PMID:9703997
- Mrps17: (TS28, RT-PCR) PMID:32987154
- Kmt2b: (TS28, RT-PCR) PMID:24982181
- Cox6c: (TS28, RT-PCR) PMID:37573958
- Sptlc1: (TS22, RT-PCR) PMID:25602705
- Dlx1as: (TS28, RT-PCR) PMID:23415800
- Rad21l: (TS28, knock-in reporter) PMID:24194600
- Ostf1: (TS24, RNA in situ) PMID:24952961; (TS28, RNA in situ) PMID:24952961; 3 more
- Pgrmc1: (TS23, RNA in situ) PMID:21267068
- Macroh2a2: (TS28, RT-PCR) PMID:34046991
- Rin1: (TS28, knock-in reporter) PMID:24194600
- Ly6g6d: (TS28, RT-PCR) PMID:12079290
- Elovl1 (ELOVL fatty acid elongase 1): (TS28, RT-PCR) PMID:19624305; (TS28, RT-PCR) PMID:21574244
- Wasf3: (TS25, western) PMID:16723544; (TS28, western) PMID:16723544; 4 more
- Mrpl2: (TS28, RT-PCR) PMID:32987154
- Cys1: (TS23, northern) PMID:11854326; (TS28, northern) PMID:11854326
- Rexo4: (TS28, knock-in reporter) PMID:24194600
- Trim67: (TS23, western) PMID:29911180
- Ntan1: (TS28, RT-PCR); (TS28, northern) PMID:10805755
- Pxylp1: (TS23, RNA in situ) PMID:21267068
- Dact3 (dishevelled-binding antagonist of beta-catenin 3): (TS22, RNA in situ) PMID:16881060; (TS28, northern) PMID:16881060; 1 more
- Cyb5d1: (TS28, knock-in reporter) PMID:24194600
- Mta3: (TS28, RNA in situ) PMID:24952961
- Adamts4: (TS28, knock-in reporter) PMID:24194600; (TS28, knock-in reporter); 2 more
- Ndufv1: (TS28, knock-in reporter) PMID:24194600
- Tmsb4x: (TS28, RT-PCR) PMID:18385073; (TS20, RNA in situ) PMID:7739809
- Slc7a11: (TS28, RT-PCR) PMID:31396687
- Fkbp2: (TS24, RNA in situ) PMID:15582152; (TS22, RNA in situ) PMID:15582152
- Bcas2: (TS23, RNA in situ) PMID:21267068
- Onecut3: (TS28, RT-PCR) PMID:11944891; (TS24, RNA in situ) PMID:24952961; 5 more
- Asic1: (TS28, RNA in situ) PMID:24952961; (TS24, RNA in situ) PMID:24952961; 3 more
- D11Pas22: (TS28, RT-PCR) PMID:12383505
- Atp6v1g2: (TS28, western) PMID:12133826; (TS28, northern) PMID:12527205; 2 more
- Ogn: (TS28, knock-in reporter) PMID:24194600
- Lifr: (TS22, knock-in reporter) PMID:7501019; (TS24, RNA in situ) PMID:24952961; 10 more
- Rdx: (TS28, knock-in reporter) PMID:24194600; (TS28, RNA in situ) PMID:23229862
- Nrn1: (TS28, RT-PCR) PMID:18265009; (TS28, RNA in situ) PMID:24952961; 9 more
- Ric8b (RIC8 guanine nucleotide exchange factor B): (TS28, knock-in reporter) PMID:24194600
- Ppp2r5e: (TS28, northern) PMID:15095873
- Syngr1: (TS28, northern) PMID:9760194; (TS22, RNA in situ) PMID:9760194; 1 more
- Fastkd5: (TS28, knock-in reporter) PMID:24194600
- Rela: (TS22, northern) PMID:10077625; (TS26, RNA in situ) PMID:24952961; 4 more
- Sik1: (TS17, RNA in situ) PMID:12466854; (TS28, RT-PCR) PMID:12466854; 1 more
- Dppa1: (TS28, knock-in reporter) PMID:24194600
- Slc6a4: (TS24, RNA in situ) PMID:24952961; (TS19, RNA in situ) PMID:24952961; 5 more
- Lgi2: (TS21, RNA in situ) PMID:24952961; (TS24, RNA in situ) PMID:24952961; 2 more
- Pcdha5: (TS21, RT-PCR) PMID:24698270
- Anapc1 (anaphase promoting complex subunit 1): (TS27, western) PMID:34942119; (TS23, western) PMID:34942119; 1 more
- Tspo: (TS28, RT-PCR) PMID:19729679; (TS28, RT-PCR) PMID:14630713; 1 more
- Nelfe: (TS27, RT-PCR) PMID:16033648; (TS21, RT-PCR) PMID:16033648
- Rab1a: (TS23, knock-in reporter) PMID:35137917
- Hspb1: (TS28, knock-in reporter) PMID:24194600; (TS28, RT-PCR)
- Zim2: (TS27, RT-PCR) PMID:15203203; (TS28, RT-PCR) PMID:15203203
- Glipr2: (TS28, RT-PCR) PMID:33222586
- Tmprss2: (TS28, RT-PCR) PMID:20152175; (TS28, RT-PCR) PMID:12466854; 1 more
- Cyfip2: (TS28, RNA in situ) PMID:24357318; (TS27, RT-PCR) PMID:30687000; 6 more
- Fcna: (TS21, RNA in situ) PMID:24952961; (TS28, RNA in situ) PMID:24952961; 3 more
- Gnao1: (TS28, western) PMID:33107105; (TS28, western) PMID:10480904; 8 more
- Coro1a: (TS28, knock-in reporter) PMID:24194600; (TS28, northern) PMID:9778037
- Gle1: (TS27, RT-PCR) PMID:16033648; (TS21, RT-PCR) PMID:16033648
- Psen1: (TS26, RNA in situ) PMID:24952961; (TS21, RNA in situ) PMID:24952961; 7 more
- Hoxa6: (TS21, RNA in situ) PMID:24952961; (TS28, RNA in situ) PMID:24952961; 3 more
- Diaph1: (TS27, RT-PCR) PMID:26272686; (TS28, western) PMID:24781755; 2 more
- Tpcn1: (TS28, northern) PMID:19557428; (TS28, RNA in situ) PMID:19557428; 1 more
- Cds2 (CDP-diacylglycerol synthase 2): (TS28, northern) PMID:16023307
- Tmem129: (TS28, knock-in reporter) PMID:24194600
- Frat1: (TS26, RNA in situ) PMID:24952961; (TS21, RNA in situ) PMID:24952961; 7 more
- Cic: (TS24, RNA in situ) PMID:24952961; (TS21, RNA in situ) PMID:24952961; 3 more
- Etl4: (TS28, RT-PCR) PMID:26678520; (TS28, northern) PMID:16204209; 1 more
- Bcas3: (TS28, RT-PCR) PMID:16099728
- Cdh1: (TS20, immunohistochemistry) PMID:1295725; (TS23, RNA in situ) PMID:21267068; 8 more
- Nbr1: (TS28, knock-in reporter) PMID:24194600
- Pde7a (phosphodiesterase 7A): (TS28, RT-PCR) PMID:11027622
- Map7 (microtubule-associated protein 7): (TS26, RNA in situ) PMID:9745708; (TS28, western) PMID:9745708; 2 more
- Plcg1: (TS26, RNA in situ) PMID:24952961; (TS28, RT-PCR); 4 more
- Brd1: (TS28, RT-PCR) PMID:26677226
- Dido1: (TS28, northern) PMID:10393935
- Mrpl48: (TS28, RT-PCR) PMID:32987154
- Sebox: (TS28, RT-PCR) PMID:22805237; (TS28, RT-PCR) PMID:18753614; 5 more
- Ifng: (TS25, RT-PCR) PMID:8138038; (TS23, RT-PCR) PMID:8138038; 2 more
- Naip6: (TS28, RT-PCR) PMID:11030753
- Tubb5: (TS28, northern) PMID:3839797; (TS17, RT-PCR) PMID:23246003; 9 more
- Hspg2: (TS19, immunohistochemistry) PMID:10352025; (TS24, immunohistochemistry) PMID:8951060; 2 more
- Sobp: (TS28, RT-PCR) PMID:18579736
- Zfp932: (TS28, RT-PCR) PMID:21177534
- Slc6a8: (TS21, RT-PCR) PMID:16033648; (TS27, RT-PCR) PMID:16033648
- Cd53: (TS28, RT-PCR)
- Gatad2a: (TS19, RNA in situ) PMID:24952961; (TS28, RNA in situ) PMID:24952961; 3 more
- Ms4a1: (TS28, RT-PCR)
- Epcip: (TS23, RT-PCR) PMID:12466855; (TS28, RT-PCR) PMID:12466854; 2 more
- Prss22: (TS28, RT-PCR) PMID:14583634
- Fdxacb1: (TS28, knock-in reporter) PMID:24194600
- Abcb6: (TS28, northern) PMID:16467350
- Htr1a: (TS28, RT-PCR); (TS28, RNA in situ) PMID:24952961; 5 more
- Slc1a4: (TS26, RNA in situ) PMID:24952961; (TS28, RT-PCR) PMID:15631009; 8 more
- Csad: (TS28, western) PMID:26327310; (TS26, western) PMID:26327310; 5 more
- Cpne7: (TS28, RNA in situ) PMID:24952961; (TS19, RNA in situ) PMID:24952961; 3 more
- Nrxn3: (TS21, RNA in situ) PMID:37524711; (TS28, northern) PMID:7722633; 1 more
- Map4k2 (mitogen-activated protein kinase kinase kinase kinase 2): (TS28, RT-PCR)
- Cga: (TS28, RT-PCR) PMID:17849455
- Gm773: (TS28, RT-PCR) PMID:34326397
- Mrpl27: (TS28, RT-PCR) PMID:32987154
- Rdm1: (TS21, RT-PCR) PMID:16033648; (TS27, RT-PCR) PMID:16033648
- Siah1a: (TS28, northern) PMID:8404535
- Osbpl7: (TS28, RT-PCR) PMID:12215260
- Clptm1: (TS26, western) PMID:38942471; (TS27, western) PMID:38942471; 2 more
- Sele: (TS28, western) PMID:37930129; (TS28, RT-PCR) PMID:37930129
- Rbpj: (TS26, RNA in situ) PMID:24952961; (TS24, RNA in situ) PMID:24952961; 3 more
- Sema3g: (TS26, RNA in situ) PMID:20006658
- Arrb1: (TS28, knock-in reporter) PMID:24194600
- Yy1: (TS28, western) PMID:28682643; (TS28, RT-PCR) PMID:24982181; 1 more
- Pld3: (TS28, northern) PMID:12051830
- Rgs2: (TS28, RT-PCR); (TS28, knock-in reporter)
- Dok6: (TS26, western) PMID:20565848
- Bmx: (TS28, northern) PMID:9323053; (TS28, RT-PCR) PMID:9373244; 1 more
- Pfkp: (TS23, RNA in situ) PMID:21267068
- Nme1: (TS17, RNA in situ) PMID:16082520; (TS28, northern) PMID:12383506; 3 more
- Aff1 (AF4/FMR2 family, member 1): (TS21, RNA in situ) PMID:9365243; (TS17, RNA in situ) PMID:9365243; 7 more
- Odc1: (TS28, knock-in reporter) PMID:24194600
- Rfx7: (TS28, knock-in reporter) PMID:24194600
- Grik1: (TS21, RNA in situ) PMID:24952961; (TS28, RNA in situ) PMID:24952961; 9 more
- Ralgps2: (TS23, RNA in situ) PMID:21267068
- Trim27: (TS28, RT-PCR) PMID:22556269
- Pcdha6: (TS21, RT-PCR) PMID:24698270
- Noc4l: (TS28, RT-PCR) PMID:28012024
- Sptbn4: (TS21, RNA in situ) PMID:24952961; (TS28, northern) PMID:11294830; 4 more
- Epha5: (TS25, RNA in situ) PMID:19326470; (TS23, western) PMID:19326470; 12 more
- Faap20: (TS28, knock-in reporter) PMID:25917546; (TS19, knock-in reporter) PMID:25917546
- Inka2: (TS23, northern) PMID:26292052; (TS28, RT-PCR) PMID:25681390; 9 more
- Ptger1: (TS28, RT-PCR)
- Pcdha3: (TS21, RT-PCR) PMID:24698270
- Ppfia1: (TS20, RT-PCR) PMID:19013515; (TS20, western) PMID:21618221; 7 more
- Pdpn: (TS19, RNA in situ) PMID:24952961; (TS28, RNA in situ) PMID:24952961; 6 more
- Mideas: (TS22, RNA in situ) PMID:21122108
- T: (TS22, RT-PCR) PMID:10407135; (TS19, RT-PCR) PMID:19998061; 3 more
- Mcc: (TS28, western) PMID:22016184; (TS28, RT-PCR) PMID:22016184
- Grid1: (TS28, RNA in situ) PMID:24952961; (TS28, RT-PCR); 4 more
- Rarg: (TS23, RNA in situ) PMID:21122108; (TS24, western) PMID:8174226; 8 more
- Fgfr4: (TS20, immunohistochemistry) PMID:12644244; (TS21, RNA in situ) PMID:24952961; 5 more
- Pcdhgc5: (TS27, northern) PMID:15964765; (TS28, northern) PMID:15964765; 1 more
- Sfpq: (TS21, RT-PCR) PMID:16033648
- Resp18: (TS28, knock-in reporter) PMID:24194600; (TS28, RT-PCR) PMID:21104147; 1 more
- Extl1: (TS28, northern) PMID:10878610
- Eif2s3x: (TS27, RT-PCR) PMID:12023983; (TS28, northern) PMID:12023983; 3 more
- Ntn1 (netrin 1): (TS27, RNase protection) PMID:8978605; (TS24, RNA in situ) PMID:24952961; 11 more
- Clec4d: (TS28, northern) PMID:9660840
- Etv5: (TS24, RNA in situ) PMID:24952961; (TS28, RNA in situ) PMID:24952961; 5 more
- Nid1: (TS22, northern) PMID:12243745; (TS20, northern) PMID:12243745; 4 more
- Sox30: (TS21, RT-PCR) PMID:10359848
- Braf: (TS24, northern) PMID:1690378; (TS28, northern) PMID:10704835; 2 more
- Dach2: (TS19, RNA in situ) PMID:24952961; (TS28, RNA in situ) PMID:24952961; 2 more
- Supt5: (TS23, RNA in situ) PMID:21267068
- Map2k7: (TS28, northern) PMID:9312105; (TS28, northern) PMID:9405446; 6 more
- Clstn2: (TS28, RNA in situ) PMID:24952961; (TS21, RNA in situ) PMID:24952961; 6 more
- Tnni1: (TS28, knock-in reporter) PMID:24194600
- Nlk: (TS26, RNA in situ) PMID:24952961; (TS24, RNA in situ) PMID:24952961; 4 more
- Irgm1 (immunity-related GTPase family M member 1): (TS28, RT-PCR)
- Magi1: (TS28, western) PMID:9395497; (TS28, northern) PMID:9395497
- Becn2: (TS28, RT-PCR) PMID:23954414; (TS28, western) PMID:23954414
- Aldh1a2: (TS22, RT-PCR) PMID:18399539; (TS28, RNA in situ) PMID:24952961; 8 more
- Hikeshi: (TS28, RT-PCR) PMID:16157679
- Wfikkn1 (WAP, FS, Ig, KU, and NTR-containing protein 1): (TS28, RT-PCR) PMID:31960486
- Slc6a3: (TS26, RNA in situ) PMID:24952961; (TS26, immunohistochemistry) PMID:32561725; 5 more
- Ada: (TS28, RT-PCR)
- Nudt13: (TS28, knock-in reporter) PMID:24194600
- Mir126a: (TS28, northern) PMID:18694565; (TS28, RT-PCR) PMID:24562769
- Pfn4: (TS28, knock-in reporter) PMID:24194600
- Cdkl5: (TS26, western) PMID:18701457; (TS26, RT-PCR) PMID:27315173; 7 more
- 0610005C13Rik: (TS28, RT-PCR) PMID:29716997
- Fam120c: (TS28, RT-PCR) PMID:14585507
- Mov10: (TS28, western) PMID:28662698; (TS27, western) PMID:28662698; 2 more
- H4c17: (TS28, RT-PCR) PMID:21605641; (TS27, RT-PCR) PMID:21605641
- Gnai1: (TS28, knock-in reporter) PMID:24194600; (TS23, western) PMID:33025585; 2 more
- Ifnar1 (interferon (alpha and beta) receptor 1): (TS17, RNA in situ) PMID:12466854; (TS26, northern) PMID:12584606; 5 more
- Tbx18: (TS19, RNA in situ) PMID:24952961; (TS28, RNA in situ) PMID:24952961; 3 more
- Mageh1: (TS28, RT-PCR); (TS23, RNA in situ) PMID:21267068
- Cttn: (TS28, knock-in reporter) PMID:24194600
- Adgrg6: (TS28, RT-PCR) PMID:21124978; (TS28, RT-PCR) PMID:15189448
- Hoxb1 (homeobox B1): (TS19, RNA in situ) PMID:24952961; (TS19, RNA in situ) PMID:24146773; 2 more
- Rac1: (TS24, RNA in situ) PMID:24952961; (TS26, western) PMID:20067919; 4 more
- Drd2: (TS19, RNA in situ) PMID:24952961; (TS26, RNA in situ) PMID:24952961; 5 more
- Nub1: (TS28, knock-in reporter) PMID:24194600
- Mrpl28: (TS28, RT-PCR) PMID:32987154
- Pdcd1lg2: (TS28, western) PMID:23090063
- Amigo2: (TS17, RNA in situ) PMID:18848646
- Pex5l: (TS26, RNA in situ) PMID:24952961; (TS19, RNA in situ) PMID:24952961; 3 more
- Acap3: (TS24, western) PMID:27330119; (TS28, western) PMID:27330119; 4 more
- Rbl2 (RB transcriptional corepressor like 2): (TS26, western) PMID:8682293; (TS20, western) PMID:9508781; 5 more
- Dclre1b: (TS27, RT-PCR) PMID:16033648; (TS21, RT-PCR) PMID:16033648
- Uba1: (TS21, RT-PCR) PMID:12023983; (TS28, RT-PCR) PMID:12023983; 3 more
- Brca2: (TS28, RT-PCR)
- Ercc3: (TS26, northern) PMID:7805288; (TS27, northern) PMID:7805288; 1 more
- Celf3: (TS28, northern) PMID:17393433; (TS23, RNA in situ) PMID:21267068; 1 more
- Kif2a: (TS23, RNA in situ) PMID:21267068
- Dnajc5g: (TS28, knock-in reporter) PMID:24194600
- Unc13a: (TS23, RNA in situ) PMID:21267068
- Sdhb: (TS28, knock-in reporter) PMID:24194600
- Nmt2: (TS28, northern) PMID:15753093
- Nup62: (TS25, western) PMID:26510501; (TS28, knock-in reporter) PMID:24194600
- Srrm3: (TS27, knock-in reporter) PMID:30995482
- Npr2: (TS24, RNA in situ) PMID:15582152; (TS22, RNA in situ) PMID:15582152
- Smim11 (small integral membrane protein 11): (TS28, knock-in reporter) PMID:24194600; (TS28, RT-PCR) PMID:12466854; 1 more
- Avpr1a: (TS24, RNA in situ) PMID:24952961; (TS26, RT-PCR) PMID:31961993; 8 more
- Eif4e: (TS26, western) PMID:22751931
- Lhfpl5: (TS28, northern) PMID:15905332; (TS28, RT-PCR) PMID:17876667; 2 more
- Slc75a1: (TS28, knock-in reporter) PMID:24194600; (TS23, RNA in situ) PMID:21267068
- Naa10: (TS28, RT-PCR) PMID:34355692
- Aard: (TS28, RT-PCR) PMID:17486547; (TS28, knock-in reporter) PMID:24194600; 1 more
- Cpeb1: (TS27, RT-PCR) PMID:16033648; (TS21, RT-PCR) PMID:16033648
- Lad1: (TS23, RNA in situ) PMID:21267068
- Rbm39 (RNA binding motif protein 39): (TS22, RNA in situ) PMID:15582152; (TS24, RNA in situ) PMID:15582152; 2 more
- Glis3: (TS24, RNA in situ) PMID:24952961; (TS26, RNA in situ) PMID:24952961; 4 more
- Parp2: (TS28, northern) PMID:10364231
- Lingo4: (TS17, RNA in situ) PMID:18848646
- Nog (noggin): (TS28, RNA in situ) PMID:24952961; (TS24, RNA in situ) PMID:24952961; 4 more
- Chrnb4: (TS28, RT-PCR) PMID:12225896; (TS28, RNA in situ) PMID:24952961; 2 more
- Scn1a: (TS19, RNA in situ) PMID:24952961; (TS26, RNA in situ) PMID:24952961; 1 more
- Ran: (TS26, RNA in situ) PMID:20028981
- Gucy2g: (TS28, RT-PCR) PMID:14713286
- Magee2: (TS28, RT-PCR)
- Ddr1 (discoidin domain receptor family, member 1): (TS19, RNA in situ) PMID:24952961; (TS28, RNA in situ) PMID:24952961; 5 more
- Zwint (ZW10 interactor): (TS23, RNA in situ) PMID:21267068
- Palm3: (TS23, RNA in situ) PMID:21267068
- Ankfy1: (TS20, northern) PMID:10092534; (TS28, northern) PMID:10092534; 9 more
- Tbp: (TS28, RT-PCR) PMID:19200403
- Peg12: (TS28, RT-PCR) PMID:18166085; (TS19, RNA in situ) PMID:24952961; 1 more
- Ddx5: (TS21, RNA in situ) PMID:24952961; (TS28, RNA in situ) PMID:24952961; 3 more
- Cdin1: (TS23, RNA in situ) PMID:21267068
- Jund: (TS28, RNA in situ) PMID:24952961; (TS28, RT-PCR); 4 more
- Sema4d: (TS21, RNA in situ) PMID:24952961; (TS28, knock-in reporter) PMID:24194600; 7 more
- Foxs1: (TS24, RT-PCR) PMID:18288644
- Batf2: (TS23, RNA in situ) PMID:21267068
- Tmx2: (TS28, knock-in reporter) PMID:24194600; (TS23, RNA in situ) PMID:21267068
- En2: (TS19, RNA in situ) PMID:24952961; (TS24, RNA in situ) PMID:24952961; 16 more
- Hoxc9: (TS27, RT-PCR) PMID:19998061; (TS20, RT-PCR) PMID:19998061; 3 more
- Pcdhb8: (TS24, RT-PCR) PMID:18279309; (TS26, RT-PCR) PMID:18279309; 8 more
- Plch1: (TS19, RNA in situ) PMID:24952961; (TS21, RNA in situ) PMID:24952961; 3 more
- Taf7: (TS19, RNA in situ) PMID:24952961; (TS28, RNA in situ) PMID:24952961; 3 more
- Cox4i1: (TS25, northern) PMID:9559644; (TS23, northern) PMID:9559644; 4 more
- Retnla: (TS28, northern) PMID:11209052
- Rps6kl1: (TS28, knock-in reporter) PMID:24194600
- Ntsr1: (TS24, RNA in situ) PMID:24952961; (TS21, RNA in situ) PMID:24952961; 4 more
- Tacr1: (TS26, RNA in situ) PMID:24952961; (TS19, RNA in situ) PMID:24952961; 4 more
- Rpl36: (TS28, RT-PCR) PMID:32299058
- Mir652: (TS19, RNA in situ) PMID:16566924; (TS21, northern) PMID:16566924; 5 more
- Calr (calreticulin): (TS22, western) PMID:20520781; (TS25, western) PMID:20015956; 1 more
- Igsf8: (TS17, RNA in situ) PMID:12595239; (TS28, RT-PCR) PMID:11401431
- Gpr176: (TS28, knock-in reporter) PMID:24194600
- Pak4: (TS28, western) PMID:22173944; (TS28, western) PMID:14517284
- Hsp90ab1: (TS28, northern) PMID:10654595; (TS17, RNA in situ) PMID:24146773; 2 more
- Cxcl14: (TS28, RT-PCR) PMID:38338930
- Emc10: (TS28, knock-in reporter) PMID:24194600
- Zdhhc2: (TS19, RNA in situ) PMID:24952961; (TS26, RNA in situ) PMID:24952961; 3 more
- Adam21: (TS28, RT-PCR)
- Rreb1: (TS28, RNA in situ) PMID:24952961; (TS24, RNA in situ) PMID:24952961; 3 more
- Zcrb1: (TS27, RT-PCR) PMID:16033648; (TS21, RT-PCR) PMID:16033648
- Capn7: (TS28, RT-PCR); (TS28, knock-in reporter)
- Slc25a1: (TS22, RT-PCR) PMID:14614146; (TS26, western) PMID:31959914; 4 more
- Nap1l5: (TS22, RT-PCR) PMID:20168089
- Cbr1: (TS28, RT-PCR) PMID:12466854; (TS17, RNA in situ) PMID:12466854
- Rhbdl3: (TS28, knock-in reporter) PMID:24194600
- Tgfbr1: (TS20, immunohistochemistry) PMID:9879710; (TS23, immunohistochemistry) PMID:9879710; 14 more
- Map1s: (TS28, western) PMID:21486449
- Rps6kb1: (TS25, western) PMID:22798074; (TS28, western) PMID:33100228; 1 more
- Frrs1l: (TS28, knock-in reporter) PMID:24194600
- Sgsm3 (small G protein signaling modulator 3): (TS23, RNA in situ) PMID:21267068; (TS28, northern) PMID:17509819; 1 more
- Fbxo30: (TS28, knock-in reporter) PMID:24194600
- B3gat1: (TS27, RT-PCR) PMID:17883393; (TS24, RT-PCR) PMID:17883393; 6 more
- Scx: (TS20, RNA in situ) PMID:14568104; (TS19, RNA in situ) PMID:14568104; 1 more
- Jdp2: (TS19, RNA in situ) PMID:24952961; (TS24, RNA in situ) PMID:24952961; 4 more
- Cdk14 (cyclin dependent kinase 14): (TS28, northern) PMID:9547506; (TS28, western) PMID:9547506
- Flt1: (TS28, RT-PCR); (TS19, RNA in situ) PMID:24952961; 5 more
- Glg1 (golgi apparatus protein 1): (TS28, northern) PMID:20023171
- Plxnd1: (TS28, RNA in situ) PMID:24952961; (TS26, RNA in situ) PMID:24952961; 5 more
- Taok1 (TAO kinase 1): (TS23, RNA in situ) PMID:21267068
- Cdh10: (TS23, RT-PCR) PMID:22102170; (TS28, RT-PCR) PMID:22102170; 6 more
- Scp2: (TS28, northern) PMID:11171065; (TS22, northern) PMID:11171065; 1 more
- Cftr: (TS28, RT-PCR) PMID:1377165; (TS28, RT-PCR)
- Gigyf2: (TS28, northern) PMID:12771153; (TS26, western) PMID:22751931
- Gpc2: (TS23, RNA in situ) PMID:21267068; (TS17, RNA in situ) PMID:17107664
- Myl6: (TS28, RT-PCR)
- Rcc1: (TS26, RT-PCR) PMID:8842733; (TS28, RT-PCR) PMID:8842733
- D11Pas17: (TS28, RT-PCR) PMID:12383505
- Strap: (TS17, RNA in situ) PMID:24146773; (TS19, RNA in situ) PMID:24146773; 1 more
- Septin4: (TS22, RT-PCR) PMID:12581152; (TS22, western) PMID:12581152; 4 more
- Otx1 (orthodenticle homeobox 1): (TS26, RNA in situ) PMID:24952961; (TS20, RT-PCR) PMID:12934017; 10 more
- Lats1: (TS17, RNA in situ) PMID:36125128
- Tprg1l: (TS28, RT-PCR) PMID:18256694
- Afdn (afadin, adherens junction formation factor): (TS27, western) PMID:22118475; (TS28, western) PMID:22118475; 3 more
- B4galt3: (TS19, northern) PMID:11145975; (TS28, northern) PMID:11145975; 1 more
- Adgre1: (TS28, RT-PCR) PMID:23762286; (TS21, immunohistochemistry) PMID:10567732; 2 more
- Acvr1c: (TS26, RNA in situ) PMID:24952961; (TS28, knock-in reporter) PMID:24194600; 4 more
- Wt1: (TS17, RT-PCR) PMID:19998061; (TS19, RT-PCR) PMID:19998061; 4 more
- Scin: (TS28, western) PMID:9819354; (TS27, western) PMID:9819354
- Pkp2: (TS19, RNA in situ) PMID:24952961; (TS28, RNA in situ) PMID:24952961
- Cacnb3: (TS23, RNA in situ) PMID:21267068; (TS28, RT-PCR); 1 more
- Celf5: (TS21, RT-PCR) PMID:16033648; (TS27, RT-PCR) PMID:16033648
- Slain1: (TS28, northern) PMID:16546155; (TS28, western) PMID:23077057; 3 more
- Pmaip1: (TS28, RT-PCR) PMID:16059910
- Tmpo: (TS28, RT-PCR)
- Klc1: (TS26, western) PMID:12897243; (TS23, RNA in situ) PMID:21267068
- Acbd3: (TS28, knock-in reporter) PMID:24194600
- Rpl12: (TS24, RNA in situ) PMID:15582152; (TS22, RNA in situ) PMID:15582152
- Mrps10: (TS28, RT-PCR) PMID:32987154
- Sowaha: (TS26, RNA in situ) PMID:24952961; (TS28, RNA in situ) PMID:24952961; 3 more
- Bcl3: (TS28, knock-in reporter) PMID:24194600
- BB283400: (TS28, RT-PCR) PMID:28819115
- Syt17: (TS28, knock-in reporter) PMID:24194600
- Tac2: (TS24, RNA in situ) PMID:24952961; (TS28, RNA in situ) PMID:24952961; 2 more
- Gfra1: (TS21, RNA in situ) PMID:24952961; (TS19, RNA in situ) PMID:24952961; 4 more
- Epb41l4a: (TS28, knock-in reporter) PMID:24194600
- Npr3: (TS17, RNA in situ) PMID:15196958; (TS20, RNA in situ) PMID:15196958
- Pxt1: (TS23, RNA in situ) PMID:21267068
- Egln1: (TS22, RNA in situ) PMID:26972007; (TS28, western) PMID:26972007; 1 more
- Vcam1: (TS24, RNA in situ) PMID:15582152; (TS23, RNA in situ) PMID:8522070; 1 more
- Tiam1: (TS17, RNA in situ) PMID:12466854; (TS28, RNA in situ) PMID:24952961; 5 more
- Col15a1: (TS19, RNA in situ) PMID:24952961; (TS26, RNA in situ) PMID:24952961; 4 more
- Pcsk1n: (TS23, immunohistochemistry) PMID:15018810; (TS18, immunohistochemistry) PMID:15018810; 3 more
- Irx3: (TS26, RNA in situ) PMID:24952961; (TS21, RT-PCR) PMID:30581079; 7 more
- Kbtbd12: (TS28, RT-PCR) PMID:15953540
- Fzd1: (TS28, RT-PCR); (TS26, RNA in situ) PMID:24952961; 5 more
- Lypd6b: (TS28, knock-in reporter) PMID:24194600
- Pigh: (TS28, knock-in reporter) PMID:24194600
- Thoc1: (TS26, western) PMID:38331934; (TS28, western) PMID:38331934; 2 more
- Mrpl4: (TS28, RT-PCR) PMID:32987154
- Efna5: (TS19, RNA in situ) PMID:24952961; (TS21, RNA in situ) PMID:24952961; 6 more
- Pick1: (TS27, western) PMID:18191108; (TS27, western) PMID:18032668; 7 more
- Sema3d: (TS21, RNA in situ) PMID:24952961; (TS24, RNA in situ) PMID:24952961; 4 more
- Fut4: (TS17, immunohistochemistry) PMID:6113181; (TS27, western) PMID:23615909; 9 more
- Zfp13: (TS28, northern) PMID:2452975
- Pcm1: (TS22, western) PMID:20152126
- Ppp1r9b: (TS28, western) PMID:15996550; (TS28, knock-in reporter) PMID:24194600; 1 more
- Aldh1a1: (TS21, RNA in situ) PMID:24952961; (TS24, RNA in situ) PMID:24952961; 2 more
- Slc22a30: (TS28, RT-PCR) PMID:19417012
- Ier3: (TS26, RT-PCR) PMID:20926767
- Large1: (TS25, RT-PCR) PMID:24256719; (TS28, RNA in situ) PMID:24952961; 4 more
- Ccdc186: (TS24, RNA in situ) PMID:15582152; (TS22, RNA in situ) PMID:15582152; 1 more
- Dynlt1b: (TS23, northern) PMID:9185665; (TS27, northern) PMID:9185665; 1 more
- Rnf125: (TS24, RNA in situ) PMID:15582152; (TS22, RNA in situ) PMID:15582152
- Tnpo2: (TS28, knock-in reporter) PMID:24194600
- Adam19: (TS24, RNA in situ) PMID:24952961; (TS19, RNA in situ) PMID:24952961; 4 more
- Mir27b: (TS20, RNA in situ) PMID:27471470
- Mims2: (TS28, RT-PCR) PMID:30366982; (TS28, knock-in reporter) PMID:24194600
- Mei1 (meiotic double-stranded break formation protein 1): (TS28, northern) PMID:14668445; (TS28, RT-PCR) PMID:14668445
- Adgrg1 (adhesion G protein-coupled receptor G1): (TS27, western) PMID:36453010; (TS23, RNA in situ) PMID:21267068; 14 more
- Ogfod3: (TS28, knock-in reporter) PMID:24194600
- Gabra5: (TS19, RNA in situ) PMID:24952961; (TS28, RNA in situ) PMID:24952961; 3 more
- Mrpl42: (TS28, RT-PCR) PMID:32987154
- Hnrnpa3: (TS27, RT-PCR) PMID:16033648; (TS21, RT-PCR) PMID:16033648
- G3bp2: (TS27, RT-PCR) PMID:16033648; (TS21, RT-PCR) PMID:16033648
- Omp: (TS28, RT-PCR)
- Adcy10: (TS28, RT-PCR) PMID:10737962
- Akr1d1: (TS28, knock-in reporter) PMID:24194600
- Brms1: (TS28, knock-in reporter) PMID:24194600
- Dhx30 (DExH-box helicase 30): (TS27, RT-PCR) PMID:16033648; (TS21, RT-PCR) PMID:16033648; 1 more
- Kcnq3: (TS19, RNA in situ) PMID:24952961; (TS28, RT-PCR) PMID:10854243; 4 more
- Gpr17: (TS28, knock-in reporter) PMID:24194600
- Prmt1: (TS28, western) PMID:19576965; (TS27, RT-PCR) PMID:16033648
- Asah2: (TS28, northern) PMID:14557071
- Prss40: (TS28, knock-in reporter) PMID:24194600
- Txn1: (TS26, RT-PCR) PMID:21858002; (TS28, RT-PCR) PMID:19466610; 3 more
- Dytn (dystrotelin): (TS17, RNA in situ) PMID:17233888; (TS28, RT-PCR) PMID:17233888
- Adora2a: (TS26, RNA in situ) PMID:24952961; (TS28, RT-PCR); 3 more
- Vegfc: (TS19, RNA in situ) PMID:24952961; (TS24, RNA in situ) PMID:24952961; 4 more
- Sgcd: (TS28, RNA in situ) PMID:24952961; (TS21, RNA in situ) PMID:24952961; 2 more
- Mirc35hg: (TS28, RT-PCR) PMID:28819115
- Jph4: (TS28, northern) PMID:14559359; (TS28, western) PMID:14559359
- Ncan: (TS28, northern) PMID:11027579; (TS23, northern) PMID:11027579; 2 more
- Otp: (TS28, RNA in situ) PMID:24952961; (TS21, RNA in situ) PMID:24952961; 4 more
- Rbp1: (TS28, RT-PCR) PMID:19633360; (TS22, RNase protection) PMID:1334737; 5 more
- Sesn3: (TS25, western) PMID:29966750; (TS28, western) PMID:29966750
- Spp1: (TS19, RNA in situ) PMID:24952961; (TS28, knock-in reporter) PMID:24194600; 6 more
- Naca: (TS28, RT-PCR) PMID:25313962
- Ints12: (TS28, knock-in reporter) PMID:24194600
- Slc17a7: (TS28, western) PMID:26443267; (TS19, RNA in situ) PMID:24952961; 7 more
- Synm (synemin, intermediate filament protein): (TS28, RT-PCR) PMID:16817202; (TS28, RT-PCR) PMID:25179606; 2 more
- Pcdh9: (TS24, RNA in situ) PMID:15582152; (TS28, northern) PMID:9787079; 2 more
- Bltp1: (TS28, knock-in reporter) PMID:24194600
- Tspyl2: (TS23, western) PMID:16374801; (TS24, immunohistochemistry) PMID:12619135; 14 more
- Hunk: (TS27, RT-PCR) PMID:12466855; (TS23, RT-PCR) PMID:12466855; 2 more
- Mt2: (TS22, RNA in situ) PMID:15582152; (TS24, RNA in situ) PMID:15582152; 1 more
- Dio3: (TS22, RT-PCR) PMID:20168089; (TS21, RT-PCR) PMID:34248495; 7 more
- Hmgxb3: (TS28, RNA in situ) PMID:24952961; (TS19, RNA in situ) PMID:24952961; 3 more
- Aurkc: (TS28, northern)
- Ifitm2: (TS28, RT-PCR) PMID:18505827
- Adrb3: (TS28, RT-PCR) PMID:15791602
- Ablim1: (TS19, RNA in situ) PMID:19563800
- Atrip: (TS28, knock-in reporter) PMID:24194600
- Vps4a: (TS28, knock-in reporter) PMID:24194600
- Smarcad1: (TS20, RNA in situ) PMID:1489724
- Akt1s1: (TS28, western) PMID:23275438; (TS19, RNA in situ) PMID:24952961; 1 more
- Clec4n: (TS28, RT-PCR) PMID:31202927
- Mfsd2a: (TS28, RNA in situ) PMID:40097733; (TS28, knock-in reporter) PMID:24194600; 3 more
- Lasp1: (TS28, northern) PMID:9511759
- Gabrr2: (TS28, western) PMID:20123002; (TS28, RNA in situ) PMID:24952961
- Lmod1: (TS28, western) PMID:22157009; (TS28, RT-PCR) PMID:22157009
- Chn1: (TS28, knock-in reporter) PMID:24194600
- H19: (TS27, northern) PMID:11923202; (TS27, RT-PCR) PMID:15199123; 4 more
- Kcna1: (TS27, northern) PMID:1383027; (TS19, RNA in situ) PMID:24952961; 5 more
- Bdh1: (TS23, RNA in situ) PMID:21267068
- Dmd: (TS23, RT-PCR) PMID:38802640; (TS28, RT-PCR) PMID:38802640; 1 more
- Ccny: (TS28, RT-PCR) PMID:27203244; (TS28, western) PMID:27203244
- Coro1c: (TS24, RNA in situ) PMID:15582152; (TS28, northern) PMID:9778037; 2 more
- Mrps23 (mitochondrial ribosomal protein S23): (TS28, RT-PCR) PMID:32987154
- Rbm4 (RNA binding motif protein 4): (TS27, RT-PCR) PMID:16033648; (TS20, western) PMID:29581187; 7 more
- Slc45a4: (TS24, RT-PCR) PMID:32075758; (TS27, RT-PCR) PMID:32075758; 4 more
- Zfp521: (TS28, northern) PMID:19095088; (TS21, RT-PCR) PMID:30581079
- Trabd2b: (TS28, northern) PMID:25354456
- Palld: (TS21, RT-PCR) PMID:19730728; (TS20, RNA in situ) PMID:18924229; 3 more
- Fgr (FGR proto-oncogene, Src family tyrosine kinase): (TS17, immunohistochemistry)
- 2610028H24Rik: (TS28, RT-PCR) PMID:12466854
- Smap2: (TS28, RT-PCR) PMID:21574244; (TS23, RNA in situ) PMID:21267068
- Mir135a-1: (TS20, RNA in situ) PMID:30578296
- Ikzf5: (TS28, knock-in reporter) PMID:24194600
- Rdh1: (TS28, northern) PMID:11562362
- Slc5a11: (TS26, RT-PCR) PMID:18675571
- Abi3bp: (TS28, knock-in reporter) PMID:24194600; (TS28, RNA in situ) PMID:19302145
- Helt: (TS19, RNA in situ) PMID:24952961; (TS20, RT-PCR) PMID:14764602; 1 more
- Creb3l2: (TS24, RNA in situ) PMID:24952961; (TS28, RNA in situ) PMID:24952961; 3 more
- Htr1f: (TS26, RNA in situ) PMID:24952961; (TS28, RT-PCR); 3 more
- Ctss (cathepsin S): (TS24, RNA in situ) PMID:24952961; (TS26, RNA in situ) PMID:24952961; 4 more
- Setd1b: (TS21, RT-PCR) PMID:16033648; (TS27, RT-PCR) PMID:16033648
- Sec14l5: (TS18, RT-PCR) PMID:25681390; (TS28, RT-PCR) PMID:25681390; 2 more
- H2-Q1: (TS22, RT-PCR) PMID:18416856
- Prkci: (TS28, RT-PCR) PMID:10882525; (TS23, RNA in situ) PMID:15322187
- Pnma8b: (TS23, RNA in situ) PMID:21267068
- Gypc: (TS23, RNA in situ) PMID:21267068
- Snd1: (TS27, RT-PCR) PMID:16033648; (TS21, RT-PCR) PMID:16033648; 1 more
- mt-Co1: (TS28, western) PMID:12566387; (TS27, western) PMID:11585841; 1 more
- Crocc: (TS28, western) PMID:12427867
- Phactr1: (TS20, western) PMID:28803787; (TS28, western) PMID:28803787; 4 more
- Rspry1: (TS27, RT-PCR) PMID:26365341; (TS22, immunohistochemistry) PMID:26365341; 1 more
- Limk2: (TS28, western) PMID:16399995; (TS27, RT-PCR) PMID:30833597; 4 more
- Ubb: (TS28, RT-PCR) PMID:15265030
- Nagk: (TS28, northern) PMID:10824116; (TS28, knock-in reporter) PMID:24194600
- Hbb-b2: (TS24, RNA in situ) PMID:24952961; (TS26, RNA in situ) PMID:24952961; 3 more
- Gata3: (TS19, RNA in situ) PMID:24952961; (TS28, RNA in situ) PMID:24952961; 6 more
- Dkc1: (TS28, northern) PMID:10903840
- H2bc4: (TS23, RT-PCR) PMID:12466855; (TS17, RNA in situ) PMID:12466854; 2 more
- Syna: (TS28, RT-PCR) PMID:28679758
- Ctso: (TS28, knock-in reporter) PMID:24194600
- Ptprm (protein tyrosine phosphatase receptor type M): (TS20, RNA in situ) PMID:9510027; (TS28, northern) PMID:9510027
- Cry1: (TS23, western) PMID:41501308; (TS27, western) PMID:41501308; 2 more
- Trim24: (TS17, RNA in situ) PMID:10525195; (TS20, RNA in situ) PMID:10525195; 3 more
- Lcat: (TS28, RT-PCR) PMID:15537664; (TS28, RT-PCR) PMID:15939374; 1 more
- Bcan: (TS26, RNA in situ) PMID:24952961; (TS21, RNA in situ) PMID:24952961; 9 more
- Vsir: (TS28, northern) PMID:21768399
- L1cam: (TS26, immunohistochemistry) PMID:39609633; (TS21, RNA in situ) PMID:24952961; 9 more

Structure: brain
Identifier: EMAPA:16894
Parent terms: is a organ; part of central nervous system; part of head
Child terms with annotated genes: forebrain (9265); hindbrain (7018); midbrain (5710); brain venous system (4); brain meninges (305); brain ventricle (649); brain floor plate (10); brainstem (2765); brain ventricular layer (3784); brain marginal layer (11); brain mantle layer (42); choroid plexus (2708); brain subventricular zone (1341); midbrain-hindbrain junction (202); brain blood vessel (87); brain ependyma (126); brain gray matter (7433); brain vascular element (180); brain white matter (337); circumventricular organ (13); forebrain-midbrain boundary region (1002); brain roof plate (1935); brain ventricle and choroid plexus (2866); neuromere (282)
